Organism: Homo sapiens
Source: Harmonizome dataset GO Molecular Function Annotations
Set type: molecular function
Association: gene-molecular function associations from curated gene annotations
Measurement: association by literature curation

Genes (22):
- ERO1A (endoplasmic reticulum oxidoreductase 1 alpha)
- ERO1B (endoplasmic reticulum oxidoreductase 1 beta)
- ERP27 (endoplasmic reticulum protein 27)
- ERP29 (endoplasmic reticulum protein 29)
- ERP44 (endoplasmic reticulum protein 44)
- GLRX2 (glutaredoxin 2)
- ITGB3 (integrin subunit beta 3)
- P4HB (prolyl 4-hydroxylase subunit beta)
- PDIA2 (protein disulfide isomerase family A member 2)
- PDIA3 (protein disulfide isomerase family A member 3)
- PDIA4 (protein disulfide isomerase family A member 4)
- PDIA5 (protein disulfide isomerase family A member 5)
- PDIA6 (protein disulfide isomerase family A member 6)
- PDILT (protein disulfide isomerase like, testis expressed)
- PIGK (phosphatidylinositol glycan anchor biosynthesis class K)
- QSOX1 (quiescin sulfhydryl oxidase 1)
- TMX1 (thioredoxin related transmembrane protein 1)
- TMX3 (thioredoxin related transmembrane protein 3)
- TMX4 (thioredoxin related transmembrane protein 4)
- TXNDC11 (thioredoxin domain containing 11)
- TXNDC2 (thioredoxin domain containing 2)
- TXNDC5 (thioredoxin domain containing 5)

Gene set: protein disulfide isomerase activity
Catalysis of the rearrangement of both intrachain and interchain disulfide bonds in proteins. (Gene Ontology, GO_0003756)
Link: http://amigo.geneontology.org/amigo/term/GO:0003756
